GO term: 4-hydroxymandelate synthase activity
Species: Canis lupus familiaris
Database: Gene Ontology annotations
Description: Catalysis of the reaction: 4-hydroxyphenylpyruvate + O2 = 4-hydroxymandelate + CO2.
Identifier: GO:0050585
Parent terms: is a oxidoreductase activity, acting on single donors with incorporation of molecular oxygen, incorporation of two atoms of oxygen
Aspect: molecular function
Evidence codes: IBA biological aspect of ancestor; IEA electronic annotation

Genes annotated directly (1):
- HPDL (4-hydroxyphenylpyruvate dioxygenase like): enables, IBA; IEA
